Organism: Canis lupus familiaris
Source: Gene Ontology annotations
Aspect: molecular function
Evidence codes: IEA electronic annotation

Genes annotated directly (1):
- P2RX5 (purinergic receptor P2X 5): enables, IEA

Further genes annotated to more specific terms (30):
A0A8I3PIM9, ANO1, ANO2, ANO4, ANO9, BEST3, BEST4, CFTR, CLCA1, CLCA2, CLCA4, CLNS1A, GABRA2, GABRA3, GABRA5, GABRB1, GABRB2, GABRB3, GABRD, GABRE, GABRP, GABRQ, GLRA1, GLRA2, GLRA3,
GLRA4, GLRB, TTYH1, TTYH2, TTYH3

GO term: ligand-gated monoatomic anion channel activity
Enables the transmembrane transfer of an inorganic anion by a channel that opens when a specific ligand has been bound by the channel complex or one of its constituent parts.
Identifier: GO:0099095
Parent terms: is a monoatomic anion channel activity; is a ligand-gated monoatomic ion channel activity
Child terms with annotated genes: intracellularly calcium-gated chloride channel activity (14); intracellularly ATP-gated chloride channel activity (1); extracellularly glycine-gated chloride channel activity (5); GABA-gated chloride ion channel activity (10); glycine-gated chloride ion channel activity (2)
